Organism: Homo sapiens
Source: miEAA, NPInter mature

microRNAs (4):
- hsa-miR-214-5p
- hsa-miR-485-3p
- hsa-miR-486-3p
- hsa-miR-6884-5p

microRNA set: NONHSAG033058
